# posterior neural rod

Organism: Danio rerio
Source: FishEnrichr library Anatomy GeneRIF Predicted zscore
Set type: genes predicted for the term from their co-expression with genes already linked to it

Genes (34):
- adcyap1b (adenylate cyclase activating polypeptide 1b)
- appa (amyloid beta precursor protein a)
- appb (amyloid beta precursor protein b)
- arnt2 (aryl hydrocarbon receptor nuclear translocator 2)
- asic4a (acid sensing ion channel subunit family member 4a)
- bhlhe22 (basic helix-loop-helix family, member e22)
- chn1 (chimerin 1)
- dmbx1a (diencephalon/mesencephalon homeobox 1a)
- dpysl2b (dihydropyrimidinase like 2b)
- dpysl3 (dihydropyrimidinase like 3)
- fez1 (fasciculation and elongation protein zeta 1 (zygin I))
- foxo3b (forkhead box O3b)
- gap43 (growth associated protein 43)
- gsk3ba (glycogen synthase kinase 3 beta, genome duplicate a)
- gsx1 (GS homeobox 1)
- lurap1 (leucine rich adaptor protein 1)
- mab21l1 (mab-21-like 1)
- map1b (microtubule-associated protein 1B)
- ndrg4 (NDRG family member 4)
- neurod1 (neuronal differentiation 1)
- nr2f1a (nuclear receptor subfamily 2, group F, member 1a)
- ntrk3a (neurotrophic tyrosine kinase, receptor, type 3a)
- nxph1 (neurexophilin 1)
- otpb (orthopedia homeobox b)
- pou3f2b (POU class 3 homeobox 2b)
- rac3b (Rac family small GTPase 3b)
- robo2 (roundabout, axon guidance receptor, homolog 2 (Drosophila))
- slc6a5 (solute carrier family 6 member 5)
- sox4a (SRY-box transcription factor 4a)
- stmn2b (stathmin 2b)
- tcf7l2 (transcription factor 7 like 2)
- tshz1 (teashirt zinc finger homeobox 1)
- zic1 (zic family member 1 (odd-paired homolog, Drosophila))
- zic2a (zic family member 2 (odd-paired homolog, Drosophila), a)
